RAF1 (Raf-1 proto-oncogene, serine/threonine kinase)
Homo sapiens, KEA3, BioGRID 2021 library

Content: binding partners from BioGRID

Interacting proteins (277):
ABCB5, ABCD3, ABCF2, ACOX1, AGTR1, AIFM1, AKAP8L, AKT1, ALDH1A3, AMER1, AR, ARAF, ARL1, ARNT, ARRB2, ATAD3A, AURKB, BAD, BAG1, BAG2, BCL2, BCL2L1, BCL6, BECN1, BIRC2,
BIRC3, BIRC7, BRAF, BRAP, BRD1, CALM1, CALU, CASZ1, CBLC, CCAR2, CCND2, CCT2, CCT3, CCT4, CCT5, CCT6A, CCT7, CCT8, CD44, CDC25A, CDC37, CDK20, CDK4, CDK6, CDKN2A,
CDKN2B, CDKN2C, CFLAR, CIAO2B, CIT, CNKSR1, CNKSR2, COPS3, COPS5, COPS7A, CRBN, CSNK1A1, DCAF8, DNAJA1, DNAJA2, DPM1, DSG1, DUSP2, DYNLL1, DYNLL2, EEF1A1, EEF1E1, EGFR, EGLN3, EIF3D,
EMD, EPHA2, ERAS, ERBB2, FANCD2, FGFR4, FYCO1, FYN, GCN1, GLIS2, GNB2, GNG4, GPRASP2, GRB10, GRM1, HAX1, HERC1, HERC2, HGF, HIPK4, HPX, HRAS, HSD17B12, HSP90AA1, HSP90AB1,
HSP90AB2P, HSP90AB3P, HSPA1A, HSPA4, HSPA5, HSPA6, HSPA8, HSPB1, HSPD1, HUWE1, IARS2, ILK, IQCB1, IRF7, IRS4, ITCH, JAK1, JAK2, KEAP1, KIF20A, KRAS, KSR1, LAS1L, LATS1, LATS2,
LCK, LOX, LRPAP1, LTK, LZTR1, MAD2L1, MAEA, MAP2K1, MAP2K2, MAP2K3, MAP2K5, MAP2K6, MAP3K1, MAP3K5, MAPK1, MAPK3, MAPK6, MAPK7, MAPK8, MAPK8IP3, MBP, MET, MGST1, MMS19, MOV10,
MRAS, MRC2, MSH2, MYBPC1, MYC, NANOG, NCAPG2, NCLN, NEDD4, NEDD4L, NF1, NF2, NPHP4, NPLOC4, NR3C1, NRAS, NUBP2, NUP107, NUP133, NUP160, NXF1, OIP5, PACSIN3, PAK1, PAK2,
PCDH7, PDGFRA, PDGFRB, PDLIM2, PEBP1, PEBP4, PHB1, PHKA2, PIN1, PKM, PLEKHA4, POLD1, POLR2B, PPP1CC, PPP2CA, PPP2CB, PPP2R1A, PPP2R2B, PRKAR1A, PRKCE, PRKCZ, PRKG1, PRPF6, PSMB9, PURA,
QKI, RAF1, RANBP9, RAP1A, RASD2, RASSF1, RB1, RBBP8, RBL2, RFXANK, RHEB, RIPK4, RMDN3, RPGRIP1L, RRAS, RRAS2, SCNN1B, SEC61A1, SEC61A2, SFN, SGK1, SH3KBP1, SHOC2, SLC25A1, SLC25A10,
SLC25A11, SLC25A22, SLC25A3, SPATA7, SPRY2, SPRY4, SQSTM1, SRC, SS18L2, STK26, STK3, STK39, STUB1, SYNPO, TBXA2R, TCP1, TEAD2, TERT, TIMM50, TM9SF3, TMED1, TMEM161A, TMEM33, TMEM63B, TMEM70,
TRIM25, TRIM28, TRIM66, TSC22D3, TUBA4A, TUBB, TUBB3, TUBB4A, TUBB4B, TUBB6, TUBG1, TUBG2, UBE2D2, UBE2L3, VAV1, VCP, VDAC1, WDR83, XIAP, XPO1, YWHAB, YWHAE, YWHAG, YWHAH, YWHAQ,
YWHAZ, YY1
